# TWS119

Organism: Homo sapiens
Source: DSigDB
Evidence: PubChem bioassay activity

Targets (4):
- NEK2 (NIMA related kinase 2)
- SLK (STE20 like kinase)
- STK16 (serine/threonine kinase 16)
- STK33 (serine/threonine kinase 33)
